Gene list: rigi
Species: Homo sapiens
Database: Harmonizome dataset GeneRIF Biological Term Annotations
Set type: biological term
Association: gene-biological term associations from literature-supported statements describing functions of genes
Measurement: association by literature curation

Genes (64):
- TLR7 (toll like receptor 7)
- STING1 (stimulator of interferon response cGAMP interactor 1)
- NLRP3 (NLR family pyrin domain containing 3)
- IRF1 (interferon regulatory factor 1)
- RXRA (retinoid X receptor alpha)
- ERCC3 (ERCC excision repair 3, TFIIH core complex helicase subunit)
- SOCS1 (suppressor of cytokine signaling 1)
- USP4 (ubiquitin specific peptidase 4)
- NOD2 (nucleotide binding oligomerization domain containing 2)
- IFNA1 (interferon alpha 1)
- IFNB1 (interferon beta 1)
- RARA (retinoic acid receptor alpha)
- RNF125 (ring finger protein 125)
- PRKRA (protein activator of interferon induced protein kinase EIF2AK2)
- IRF3 (interferon regulatory factor 3)
- TLR3 (toll like receptor 3)
- MIR23B (microRNA 23b)
- TLR8 (toll like receptor 8)
- PPP1CA (protein phosphatase 1 catalytic subunit alpha)
- ZC3HAV1 (zinc finger CCCH-type containing, antiviral 1)
- C1QBP (complement C1q binding protein)
- TRIM25 (tripartite motif containing 25)
- ARL16 (ARF like GTPase 16)
- USP17L9P (ubiquitin specific peptidase 17 like family member 9, pseudogene)
- PMAIP1 (phorbol-12-myristate-13-acetate-induced protein 1)
- TBK1 (TANK binding kinase 1)
- YWHAE (tyrosine 3-monooxygenase/tryptophan 5-monooxygenase activation protein epsilon)
- NLRX1 (NLR family member X1)
- RNF135 (ring finger protein 135)
- MAVS (mitochondrial antiviral signaling protein)
- CXCL10 (C-X-C motif chemokine ligand 10)
- RARG (retinoic acid receptor gamma)
- ICAM1 (intercellular adhesion molecule 1)
- IKBKG (inhibitor of nuclear factor kappa B kinase regulatory subunit gamma)
- IFI35 (interferon induced protein 35)
- CASP8 (caspase 8)
- OASL (2'-5'-oligoadenylate synthetase like)
- RIGI (RNA sensor RIG-I)
- NOD1 (nucleotide binding oligomerization domain containing 1)
- VLDLR (very low density lipoprotein receptor)
- ROBO3 (roundabout guidance receptor 3)
- DHX29 (DExH-box helicase 29)
- IFIH1 (interferon induced with helicase C domain 1)
- RIPK1 (receptor interacting serine/threonine kinase 1)
- CASP1 (caspase 1)
- IRF2 (interferon regulatory factor 2)
- ANKRD17 (ankyrin repeat domain 17)
- ERN1 (endoplasmic reticulum to nucleus signaling 1)
- CSNK2B (casein kinase 2 beta)
- SERPINB9 (serpin family B member 9)
- ADAR (adenosine deaminase RNA specific)
- IRF7 (interferon regulatory factor 7)
- SEC14L1 (SEC14 like lipid binding 1)
- DHX58 (DExH-box helicase 58)
- TRIM5 (tripartite motif containing 5)
- TRIM4 (tripartite motif containing 4)
- TLR9 (toll like receptor 9)
- CXCL11 (C-X-C motif chemokine ligand 11)
- PPP1CC (protein phosphatase 1 catalytic subunit gamma)
- TNFSF10 (TNF superfamily member 10)
- STAT2 (signal transducer and activator of transcription 2)
- RARB (retinoic acid receptor beta)
- TOP2B (DNA topoisomerase II beta)
- HSP90AA2P (heat shock protein 90 alpha family class A member 2, pseudogene)
